Organism: Homo sapiens
Source: Probes & Drugs

Targets (4):
- PARP10 (poly(ADP-ribose) polymerase family member 10): biochemical pActivity 4.7
- PARP2 (poly(ADP-ribose) polymerase 2): biochemical pActivity 5.57; cellular pActivity 5.57
- TNKS (tankyrase): inhibitor; biochemical pActivity 7.84
- TNKS2 (tankyrase 2): inhibitor; biochemical pActivity 7.97

Compound: RK-287107
